# anterior/posterior pattern specification

Organism: Homo sapiens
Source: Harmonizome dataset GO Biological Process Annotations 2023
Set type: biological process
Association: gene-biological process associations from curated gene annotations
Measurement: association by literature curation

The regionalization process in which specific areas of cell differentiation are determined along the anterior-posterior axis. The anterior-posterior axis is defined by a line that runs from the head or mouth of an organism to the tail or opposite end of the organism. (Gene Ontology, GO_0009952)

Genes (60):
ACVR2B ATP6AP2 BASP1 BHLHE40 BHLHE41 BMP2 BMPR2 CDX1 CDX2 CDX4 CELSR2 CER1 CYP26C1 DCANP1 DDIT3 GATA4 HELT HES1 HES2 HES3 HES4 HES5 HES6 HES7 HEY1
HEY2 HEYL HHEX HOXA3 HOXA4 HOXA5 HOXA6 HOXA7 HOXA9 HOXB3 HOXB4 HOXB5 HOXB6 HOXB7 HOXB9 HOXC4 HOXC5 HOXC6 HOXC9 HOXD3 HOXD4 HOXD9 LHX1 LRP5 NEUROG1
PCSK5 SIX2 SKI SMAD2 TBX1 TGFBR1 TIFAB WLS WNT8A WT1

Link: http://amigo.geneontology.org/amigo/term/GO_0009952
